MADD (Homo sapiens): relations recorded in curated interaction databases

MADD interacts with ALDH3B1 (BioGRID) [PMID 33961781]; ALOX5 (IntAct/BioGRID) [PMID 28514442, 33961781]; APEX1 (BioGRID) [PMID 28986522]; BBS7 (IntAct/BioGRID) [PMID 28514442, 33961781]; CDK20 (BioGRID) [PMID 33961781]; CSNK2B (BioGRID) [PMID 35271311]; CUL3 (BioGRID) [PMID 35563538]; D2HGDH (BioGRID) [PMID 33961781]; DHDH (BioGRID) [PMID 33961781]; DOCK5 (IntAct/BioGRID) [PMID 28514442, 33961781]; ECT2 (BioGRID) [PMID 33961781]; ESR2 (BioGRID) [PMID 29509190]; FAM174A (BioGRID) [PMID 33961781]; FOXRED2 (BioGRID) [PMID 33961781]; GRK5 (BioGRID) [PMID 22952844]; HLA-E (BioGRID) [PMID 26186194]; LY86 (BioGRID) [PMID 33961781]; MAP2K2 (BioGRID) [PMID 33961781]; MAX (BIND) [PMID 12808131]; MELTF (BioGRID) [PMID 33961781]; MGARP (BioGRID) [PMID 33961781]; MTMR4 (BioGRID) [PMID 33961781]; MTMR8 (IntAct/BioGRID) [PMID 25659891, 27880917]; MTMR9 (BioGRID) [PMID 33961781]; MYC (BIND) [PMID 12808131].
MADD interacts with NPDC1 (HPRD) [PMID 10970871]; NR2F2 (BioGRID) [PMID 33961781]; NTRK1 (BioGRID) [PMID 25921289]; NUBP2 (BioGRID) [PMID 33961781]; NUP37 (IntAct/BioGRID) [PMID 30021884]; NXPH2 (IntAct/BioGRID) [PMID 26186194, 28514442, 33961781]; PCNT (IntAct) [PMID 35914814]; PIDD1 (BioGRID) [PMID 10825539]; PIP4K2A (BioGRID) [PMID 33961781]; PIP4K2B (BioGRID) [PMID 33961781]; PIP4K2C (BioGRID) [PMID 33961781]; PNKP (HPRD) [PMID 10825539]; POT1 (IntAct/BioGRID) [PMID 21044950]; PRKN (BioGRID) [PMID 35256949]; PRMT6 (IntAct/BioGRID) [PMID 26186194, 28514442]; PRNP (BioGRID) [PMID 36543142]; PTPRB (IntAct/BioGRID) [PMID 30021884]; PTPRN (IntAct/BioGRID/HPRD) [PMID 16273344]; RAB3B (BioGRID) [PMID 34079125]; RAB7A (BioGRID) [PMID 34432599]; RB1CC1 (IntAct/BioGRID) [PMID 25640309]; RBM11 (IntAct) [PMID 35914814]; RBM39 (BioGRID) [PMID 28302793]; RHOBTB1 (BioGRID) [PMID 31871319]; RIGI (BioGRID) [PMID 32513696].
MADD interacts with RIPK4 (IntAct/BioGRID) [PMID 26972000, 33961781]; RNF138 (BioGRID) [PMID 33961781]; SDF4 (BioGRID) [PMID 26186194]; SHMT2 (BioGRID) [PMID 22658674]; SNX21 (IntAct/BioGRID) [PMID 28514442, 33961781]; SOCS1 (BioGRID) [PMID 33961781]; SOCS6 (BioGRID) [PMID 26186194]; SPCS3 (BioGRID) [PMID 33961781]; SYT12 (IntAct/BioGRID) [PMID 28514442, 33961781]; SYT2 (BioGRID) [PMID 33961781]; SYT3 (IntAct/BioGRID) [PMID 28514442, 33961781]; SYT6 (IntAct/BioGRID) [PMID 26186194, 28514442, 33961781]; SYT9 (BioGRID) [PMID 33961781]; TAF1 (BIND) [PMID 12808131]; TC2N (BioGRID) [PMID 33961781]; TGOLN2 (BioGRID) [PMID 35696571]; THRAP3 (IntAct/BioGRID) [PMID 30021884]; TNFRSF10A (HPRD) [PMID 15208670]; TNFRSF10B (HPRD) [PMID 15208670]; TNFRSF1A (BioGRID/HPRD) [PMID 9115275]; TOP3B (BioGRID) [PMID 35748872]; TRIM67 (BioGRID) [PMID 36215168]; TSPYL6 (IntAct/BioGRID) [PMID 28514442]; TUBA4A (BioGRID) [PMID 33961781]; TUBB2A (BioGRID) [PMID 33961781].
MADD interacts with TUBB3 (BioGRID) [PMID 33961781]; TUBB4B (BioGRID) [PMID 33961781]; TUBB8 (BioGRID) [PMID 33961781]; TYK2 (BioGRID) [PMID 33961781]; VIRMA (BioGRID) [PMID 29507755]; VPS13D (IntAct/BioGRID/HPRD) [PMID 12421765]; WNK1 (IntAct) [PMID 20936779]; XPO1 (BioGRID) [PMID 26673895]; YWHAH (IntAct/BioGRID) [PMID 36931259]; YWHAZ (IntAct/BioGRID) [PMID 16959763, 20936779]; ZNF625 (IntAct/BioGRID) [PMID 30021884].